Organism: Gallus gallus
Source: Gene Ontology annotations
Aspect: biological process
Evidence codes: IEA electronic annotation; ISS sequence or structural similarity

Genes annotated directly (2):
- APOA4 (apolipoprotein A4): involved in, IEA
- LPL (lipoprotein lipase): involved in, ISS; IEA

GO term: chylomicron remodeling
The acquisition, loss or modification of a protein or lipid within a chylomicron, including the hydrolysis of triglyceride by lipoprotein lipase and the subsequent loss of free fatty acid.
Identifier: GO:0034371
Synonyms: chylomicron remodelling
Parent terms: is a triglyceride-rich lipoprotein particle remodeling
